Organism: Homo sapiens
Source: TISSUES (Jensen lab), knowledge channel; confidence from 1 to 5
Aspect: BrendaTissueOBO

Genes annotated directly: confidence 4, UniProtKB-RC (11):
DNAH11, DNAH6, RPL37A, DNAH8, DNAH7, DNAH3, DNAH1, DNAH10, DNAH9, MUC5AC, ZBTB14

Term: nasal polyp
Focal accumulations of edema fluid in the mucosa of the nose, with hyperplasia of the associated submucosal connective tissue.
Identifier: BTO:0000913
